# DMS79

Organism: Homo sapiens
Source: Harmonizome dataset CCLE Cell Line Gene Expression Profiles
Set type: cell line
Association: gene-cell line associations by differential expression of gene across cell lines
Measurement: gene expression by microarray

High expression (791):
FGF14, TRPC5, CASR, OTOS, SLC35F1, ZNF254, LOC285095, NALCN, FXYD6, ZNF738, POMC, RAB2B, GPR137C, ELAVL3, TUBA1C, LOC401442, SOS2, NPM2, CNTNAP5, BEX1, RRM1, SYNJ2BP, CCNE2, NKAIN2, MARCHF7,
ARHGAP20, STIL, ZNF709, SOCS4, TINF2, OLFM1, FKBP3, FAM111B, AKAP5, NOVA1, LY6H, GNG3, LOC151121, GRM8, GRIK3, LOC100507351, GALP, PAX9, NKX2-1, TXNDC16, PHIP, ERH, CCDC82, C4orf54, ZNF214,
GALNT16, TBX3, ZNF708, CELF4, LINC00574, PHF14, ZNF430, NUP160, ARL6IP1, ZNF506, TUBGCP3, SFTA3, EXOC5, ATL1, GTF2A1, MTCL3, ZNF682, ZNF594, SLC36A4, PLCZ1, RALYL, LINC00242, THSD7B, CLIC6, SLC17A6,
LRFN5, SRP54, RUNX1T1, GLRA2, FOXE3, ZNF675, PCDHGA1, ZBTB8A, MSH2, GABRG3, SNAPC3, MOAP1, SCYL2, FNBP1L, CDKN2D, DNAL1, ZNF92, NMBR, RALGAPA1, ZBTB8B, PAPOLA, LRRTM4, TOPBP1, CACNA2D1, PTN,
LOC284837, KIF26A, ARHGEF7, ZNF627, GRID2, FAM177A1, RASL11B, TOX3, C17orf100, TMEM132E, CCL1, HHATL, NEGR1, ATP5IF1, FAM13A, NLRP5, MYOZ1, ZNF528, ALMS1, SLFN13, DLL1, GOLGA2, ZNF10, ATP4B, BTG3,
AMER3, MYT1L, KLC1, CCNA1, BEX3, PARP2, SLC22A17, GDAP1, ZNF232, NRXN1, ZIK1, SYNE2, ZBED5, KCNK9, SERTM1, B3GAT1, FAM181A, CRISP2, KBTBD12, DMAC2L, PTH2, MAP3K20, CHRDL2, ZNF436, HNRNPLL,
BEND5, G2E3, ZNF253, HAGLR, KCNK17, ZNF180, EFS, SAXO5, SVBP, CNFN, PPP1R13B, EXD2, LOC283194, MATR3, FRAS1, SOX14, H2AZ2, PITHD1, HYLS1, RAB6A, ZNF43, TIA1, ZNF441, COPB1, MAGEE2,
ZNF776, CAMTA1, RMST, HPCAL4, TECTA, SAXO1, KCNE2, RAMP3, MBIP, ICA1L, EFCAB7, VCPKMT, SANBR, MAP4K5, EPC2, SLIRP-OT1, YKT6, RBM18, LRRC71, AK9, ZNF793, CRTAC1, RAB39A, TMEM270, SF3B1,
CAMSAP1, ORC4, SRP9, FAT3, TCEAL2, GALR2, SPMIP5, CFAP410, BRMS1L, HES5, ADAMTS18, XKR4, NDC80, GRIN2A, NKAIN3, TULP4, ZNF823, CCDC177, DLGAP2, SUPT16H, ZSCAN16, NAXD, SCD5, BEX4, PCP4,
C14orf132, AP5M1, DPYSL5, PGM2L1, ZDHHC15, MAD2L2, FLRT1, PCDHB9, XPR1, SBK1, ZNF625, CAMK2B, ZNF14, LRCH2, BEX2, ZNF91, FGF9, RAD21, TAF11, C16orf89, STXBP6, TUBA1A, RTRAF, MIPOL1, TOGARAM1,
TMEM198, ZNF93, CABP7, PCDH8, PRDM16, LOC100505920, FBXO5, VIPAS39, USP11, NKX2-1-AS1, MYBPC1, CRYBA2, SVIP, PAK3, UBR7, ZNF268, PCNX4, ZNF836, RACGAP1, BLTP3B, L3MBTL4, ADAMTSL2, PPP2R3C, CACNB3, LOC100272217,
REM2, TMEM151B, SORCS3, ZNF44, SLC9A3-OT1, MYO7A, SIRAL1, ZNF620, CPNE4, AZIN1, BEX5, SLC7A14, ZDHHC22, NRCAM, TMEM196, ST8SIA3, GPR6, ZNF140, FAM218A, SUCO, TMEM255B, RNASEH2A, GPR19, CHRM4, GNB1,
TMEM132D, WDR47, LHX3, NBPF3, LOC283731, ATP6V1D, ZNF250, RALGPS1, MTCH1, FBN3, ISL1, SOX4, TRAPPC6B, ATP2B3, ZNF680, ZNF610, SLC32A1, ZNF428, ADCYAP1, SEPTIN7P2, SLC26A7, RNF183, PRPH, TBXT, RIMS3,
PER3, CFAP91, SMARCE1, ZNF780B, DPY30, BTBD17, GAD2, PIP4P1, GON7, SPATA7, HS3ST6, CDKN1B, FUS, ZNF664, KIDINS220, TADA2A, DNAH2, MTX2, PLEKHA5, GCK, PDE6D, ARMCX5, GNL2, ATP8A2, KLK12,
DOK6, GRM2, FAM161B, SRSF10, TUBB2B, PLS3, FCGBP, ASCL1, GOSR2, LOC728392, RPPH1, SLC25A21, PDZRN4, INO80E, ARG2, SKIC3, LIN52, THYN1, MAPK1IP1L, NPAT, MICAL2, CEP41, DNAJB13, LNPK, ZSCAN12,
ENOX2, FANCF, STMN2, ARFGEF3, SEPTIN2, KRTAP17-1, IGSF9, ACVR2A, ING1, TP73, TSPEAR, ZNF273, KANSL1L, MAST1, MED17, USP49, SEC22A, LOC340357, PAFAH1B3, EPB41L3, CYP4X1, FBXO21, DNAJC10, ZNF48, PROCA1,
SRSF12, TTC3, IGSF21, ASF1A, ACRV1, ADGRG2, SPTY2D1, RANBP3L, HP1BP3, FEV, PCDHB8, LHX6, PNPLA8, FAM221A, TOP2A, TMEM132C, MAGEH1, KCNK3, MFSD6, BAZ1A, ADCY1, FBXO11, KCNE1, NFIB, INIP,
TLE2, CDH22, PJA1, DIO1, EIF4G2, U2AF1, AHSG, UNC79, SST, CKAP2, LIG4, ASXL3, PLXNA4, MAGIX, MEST, PIK3R3, NCAN, CDKN2C, MTMR9LP, TRPA1, ZFP69B, ARID4A, PRIMA1, MIS12, MED25,
CUL5, ALKBH1, PDIK1L, SUMO1, DLL3, APOC1P1, ACAP2, LANCL2, HNRNPR, SC5D, OSBPL6, DPYSL4, LMO1, SYNJ1, REV3L, PNMA1, TRIM9, CHIA, APAF1, MARK3, RPAIN, WDFY3, RERGL, MTMR7, TSHZ3,
ACOT7, CNTN4, HOXD1, PFN2, PCSK1, CAPRIN1, STXBP5L, MED27, DYNLT2B, DCX, ZNF260, ZBTB21, DLGAP1, ZNF326, HMGN3, CCDC15, MCF2L, H1-2, ABLIM2, TCEAL9, MAP2, CARTPT, GOSR1, LSM14B, KCNH7,
GPD2, MBD5, ZNF611, LINC00471, DLGAP5, ZNF850, ZNF480, PRKRA, SEZ6, NRXN3, PCDHAC1, SLC17A8, SIX4, TMSB15B, TLX3, CIPC, RSPH4A, GLYATL1, DACT1, SPTB, UGT3A1, KCNQ2, TC2N, ARHGEF19, ZCCHC18,
YIF1A, ABTB3, DAND5, ZNF606, RASAL1, ZNF569, MYLK3, NGB, CCNT2, SPATA6, KLHL7, ZNF347, ANKRD65, POLE2, SFTPB, TBL1Y, TMSB15A, SNTG2, IGLON5, PXYLP1, SYT17, LCT, CHEK1, HDAC2, POU6F2,
CXCL17, ACTL6B, PGAM2, ACYP1, ZNF711, FNDC11, RAPGEF4, MELK, ZNF138, RFC4, TMTC4, DYNLT1, CEP85L, HSD11B1L, MCOLN3, SYNGR4, SLC10A4, ZNF567, KPTN, FBLN7, ZNF362, FAM117B, ASRGL1, GARIN5A, ZNF483,
GAL3ST3, GTF2I, MEAF6, PSMA6, MORN5, C2orf69, CIBAR1-DT, DNAJB5, JHY, EID2, ZC2HC1A, ACTR6, ARHGEF9, MANEAL, KHDRBS1, KMT2E, PIN1, MMP26, KCNK10, ARHGAP19-SLIT1, ZNF665, GPR88, POLR2K, COPA, MSANTD4,
TSPYL4, AGL, WNT2, FAM24B, ZNF100, RNF168, DNAJC5G, C7orf25, CSTF3, EML5, TOX4, PRAC2, C2CD3, ZNF71, TTC9B, CRHR1, SYTL3, DBH, TIGD3, CDK5R1, CRIP2, ZNF681, ZNF85, GLT1D1, TRIM67,
ARMC8, TMEM242, CDKAL1, CROCCP3, TMPO, CLVS2, PPM1A, CRACDL, GMFB, FAM201A, RFX3, NUAK1, RBP1, KRT27, DEK, DNAJC3-DT, PIGX, AMOTL1, ADD2, ST8SIA2, CEP104, CCDC89, LINC00526, HNRNPD, SLC18A3,
SLC35F4, SCN4B, ZNF684, CALML3, LRRC4, KCNH8, MYT1, HACE1, ZNF471, ZNF415, GNGT1, RBM12B, ESCO1, C21orf91, ZNF460, GABRB2, COX7A2, NUDT14, TTC39B, CSMD2, TFCP2L1, FRMPD3, NPPC, ABI2, NEXMIF,
DRAXIN, REEP1, BEST4, PAFAH1B1, B3GALT1, STAG1, ZNF84, PACS2, KLHL2, TLCD4, ZNF669, JAKMIP2, DLG1, SLC5A9, CDK2AP1, SPA17, MAPK8, WDR53, VAX2, SLC39A12, PKIA, ATAD2, KCNK7, LHFPL5, DOP1A,
FAM234B, PCP4L1, NCAPG2, TSPAN11, ZNF117, ATCAY, NEURL1B, GOLGA5, LRRC37B, GEMIN2, PRSS1, NALF1, KATNA1, ZNF470, ENO2, PGF, STPG1, ANOS1, CHODL, ZNF547, ZNF883, LZIC, TDRP, FAM167A, ZNF160,
PCDH20, STMN1, LRRCC1, GABRA1, C3orf70, CELF5, MAP3K20-AS1, PLEKHJ1, CKB, PSMC3IP, MRPL48, ARL6, DDX24, SLF1, ZNF136, ADPRHL1, FXR2, INA, LCA5, CCP110, ZSCAN9, CADM1, ALKAL2, ZFP14, ZFAT,
RBFOX1, DDX25, GCH1, PWAR5, LUZP2, SEC14L5, PIMREG, CYCS, HOXD11, ALK, RIMS2, BCL2L2, LOC730101, TUBA1B, ZNF410, FBXO16, CNPY1, SPTBN5, ESYT3, PPP1R21, ZNF521, SETBP1, UMODL1-AS1, PNMA3, RIPPLY3,
LOC100286922, MEX3D, HIKESHI, PVALB, CYP21A2, ZNF135, CPE, LHX2, GXYLT1, GDAP1L1, MMP16, COA8, SNN, SLC9A3, MAP6, MYO3A

Low expression (685):
NEK7, SAXO6, ARPP19, CST4, SELENOO, SLC35H1, PPIB, SNORD104, CCDC137, OXLD1, AP4E1, H2AC16, SERINC3, CARNMT1, GEMIN5, TEX264, EDEM1, FBH1, PEX26, IQCF2, BCL2L13, TRABD, PTCD2, DIMT1, PPRC1,
IDUA, HECW1-IT1, BAZ2A, FAM53C, NOP14, FARS2, SLC5A12, SLC6A1, CTSA, APRT, GUCD1, LOC442028, BTN3A2, DUS1L, NOB1, LETM1, EIF2S3, SSR1, NCOA3, DCAF8, CAHM, PSMC5, NPLOC4, EIF2D, EEF2K,
HTT, NOP16, RRS1, FASTK, EIF3E, AKAP14, ZIC1, PKM, RNF213, SLMAP, CLDN14, RPL4, TTLL12, ZFC3H1, C1GALT1C1, METTL23, DESI1, NEURL2, ST13, ARHGAP10, NUDT2, PRLR, RFNG, VCL, HPS4,
ATF7, MRPL24, CLINT1, LAP3, SSPOP, MCCC2, ZNF106, STN1, C11orf87, KICS2, ABCF2, TCTN3, SYS1, PRDX4, FXYD1, TSSK2, RASSF3, UBE2E1, COX10, CIAPIN1, NACA, SSX1, PITPNB, TYR, PYM1,
BRDT, DTX2, EEF1A1, MEF2D, TEX56P, LOC100506999, TOMM22, MBLAC2, MAP2K5, ATXN7, RPS6KB1, HGS, PTDSS2, SCO2, SIRT5, HEMK1, H4C3, EIF3D, EXOSC7, CBR4, UROS, ANXA4, SHC1, DCAF4L2, NOL8,
TRIM63, TCAM1P, ELAC2, CALCOCO2, SLC22A3, CFAP43, PLA2R1, EFR3A, TIMP1, NKX2-2, LOC100505609, TNIP1, PDE11A, MED15, EDNRB, ANGPTL1, TSEN2, UTP15, RAP2C, NPC1, ARHGDIA, RPS24, PSKH1, RAD21L1, RPLP2,
QKI, SPCS3, GALK2, IQCF4P, SPG7, LINC00301, LOC100507600, TP53RK, MAP2K3, EML3, KLRC3, MSL3, NCOA4, TRPC4, COX18, XTBD1, MRPL12, BAHD1, DDX21, P4HA1, STAC3, PHOX2A, DSG3, PTRH2, ETF1,
TALDO1, HDDC2, DACH2, IBSP, ALG2, RNH1, DDX41, MIPEP, HSPA9, EMC3, EDDM3A, NIP7, TGIF2, PRKAA1, MRPL40, GRPEL1, SLC35D1, DPP8, KRT23, MMS19, SSH1, UTRN, IARS2, CCDC32, DENND1B,
RPL38, SNAP23, XPOT, ARMC12, MAN2C1, VPS33B, PGK2, PSMD7, USP36, NAT9, NOX4, RPE65, PRELID1, EIF2S2, AMFR, TARBP2, MAP2K1, FOXL1, COL6A5, AKAP13, WHAMM, ANKS6, TRIM65, OLFM3, NETO1,
FAM221B, TFAP2D, GBP4, GAK, GLUD1, XYLT2, ABHD12B, ELK4, GATB, TTC1, PROX1-AS1, FAH, MED13, SREK1IP1, PCDH11Y, ACOT6, FBXO24, TTLL13, FTSJ3, ADGRF1, CCDC85B, JOSD1, MYH16, TYSND1, ABCC4,
RRN3P3, TENT5C, RFT1, PPP3R1, NFKB1, RPL22L1, NOL12, PDCD6IP, TMEM33, EIF6, PXDNL, SMARCD2, ERGIC1, FXYD4, ENOSF1, ZBTB7A, RIMS1, FYCO1, MICU1, SLITRK4, CCNY, AIMP1, ARHGAP18, ZDHHC16, PTGFR,
KARS1, ACOX3, PPEF1, ADAMTS16, TACO1, DCD, MAGEB6, COX15, GBF1, TRIM41, RPL15, ABCB11, ZNF366, SNORD114-3, SLC61A1, NOAZFP, MTRR, LIPA, MAT2B, FLT1, IDH3A, DNAJC21, PES1, BTF3, DNAJA2,
ARL14, WDR59, NDUFA2, ATIC, TMEM245, WIPI1, IMPDH2, OSER1, NOP10, TOMM34, ADAMTS19, RPS27L, COMT, YWHAB, CAPN15, HMGXB3, ALDH18A1, HERC4, NEDD4, POLR1F, FAABTP, WDR36, TNIP2, MRPS27, UGT2A3,
WDR81, MAP7D2, SLC25A28, PIGT, MBTPS2, BBX, RCCD1, PDSS1, PYHIN1, ZFP36L2, ATP5MC2, PPM1J, THOC7, NEUROG1, SPTLC1, TRIM68, NAA80, SMARCC2, PAK1IP1, NFS1, OSTC, SIN3A, LATS2, LOC100505985, RAP2B,
POLR3G, SPG11, TAF1C, LRRC73, PLEKHS1, RRP12, PPP1R12C, SNHG3, RPL14, PDHA1, SLC10A3, HARS1, ANKRD52, LDLRAP1, CCDC47, HIGD2A, RAG1, PP12613, LARP1, XPO4, GLB1, CUL2, CFAP97, OTUD1, HEPACAM2,
INTS14, SUPV3L1, FPGT, KIF16B, LYAR, YTHDC2, IFRD2, NCLN, LOC401134, RALGPS2, DLL4, MRPS23, CHCHD4, KISS1, NGLY1, TMEM64, DAZAP2, C9orf43, SNX1, SATB2, DUS2, PCBP2, ANKRD31, MKX, UCK2,
USP19, OSGIN1, SP100, ATOSA, LMAN2, TBK1, CSNK2A2, FBXO31, LMOD3, KLF6, AKNAD1, RAB21, TNFRSF1A, RPL13, IPPK, SLC26A6, GNG7, IL1RAP, CFAP65, SLC38A10, MRPL23, NDST1, OGFOD1, MNDA, NXPH1,
EEF1E1, SCO1, FES, CR1, ZSWIM1, TRIM8, TMBIM4, SLCO1B1, C9, ANKRD16, D2HGDH, HELZ, TLN1, ACMSD, METAP1, NOC3L, FUT7, OLIG3, PFDN5, SRRD, NDUFAF8, RNASE7, PISD, LARS1, NR5A2,
NEUROG2, CCDC134, IMP3, CARD14, PTPN14, DLEU1, SPRYD4, GTPBP1, DIAPH2, HCCS, CSK, HPS6, VPS4A, CIMIP6, FHOD1, MRPL58, TCOF1, POLG, PGR, NAT1, KLHL5, PI4K2A, TMEM115, ALPK3, MTFMT,
NRK, AMPD1, SUFU, LOC157273, DHRS7B, MYG1, PPP4R3C, CIAO2A, CYP2E1, LPCAT4, LYSMD3, POLD4, LENG8, SLC25A1, GPC3, SLC25A26, NACA4P, FRK, REXO1, TSFM, ZNF746, HLA-E, EBI3, SUN3, ABHD2,
FAM120A, SCAP, TOM1, TSSC4, ABHD16B, CTSC, DPH6, INTS12, CHMP6, ECD, DENND1A, PRSS55, TEX10, LINC00475, RBCK1, WAPL, WDR19, CYB561A3, CELA2A, CUTC, ERLIN1, IARS1, MAN1B1, DHX38, ADGRE2,
ADA, THG1L, FEZ2, ADAT1, RPAP1, XPNPEP3, DRAM1, CCDC152, SNHG8, ATP6V1E2, TMEM117, SMAD3, SMG8, RAB24, TWIST2, NAA20, UGT2B17, PHB2, FXN, EIF3A, CRYL1, BBS2, GSPT1, PLA2G15, EPYC,
PCDH7, KRT40, TENT4B, TRADD, ZDHHC3, GRIA3, PGLS, CHSY3, TTC23L, PPARG, PROX2, OXSM, KRT34, VIP, NPY4R, ICAM3, CDC23, FAF2, LAIR2, MRPS16, TCP11L2, MLYCD, CRYGB, TGFBR2, MCU,
TNS3, EPHA6, VMP1, ALKBH5, FLNC, ASIP, CCDC102A, MITF, BCL2L12, UBP1, SPRED1, EIF3J, WNT8A, EPB41L2, HPS1, PCK1, KLHDC4, LOC100505570, CATSPERT, CLEC7A, TMEM165, ADSS2, DDX53, ERP44, CYP4Z2P,
DCAF6, DBI, SYT12, LOC100505797, UIMC1, MARCHF11, PDCD7, JAGN1, PABPC4, ZRANB2-AS1, PHYKPL, KDM6A, FKTN, ALPK1, UBTD1, TMEM14C, B3GALT2, GPR65, SMPX, SLC24A1, LYRM9, NSD1, ANXA11, SNHG4, STK10,
MUC7, PIGG, RRAS, NOS3, UPK3B, ALG10B, ZDHHC7, FAHD2A, EPHA3, TMEM161A, LOC100507221, MAN2A1, AP3B1, STEAP1B, DKKL1, RGS7BP, TMEM184C, FCSK, TNNC2, POLR2F, COL24A1, SPATA31E1, TUFM, CRTAP, SEC24C,
DNAJC17, ZNFX1, CPD, MIF4GD, TBC1D10B, ZCCHC24, CXCL13, SGMS1, ABHD14B, CDK6, FITM2, CRIM1, DCXR, PPP1R37, RECQL5, TBC1D9B, DCDC1, TRIM59, SAMSN1, SMUG1, LINC00470, ENTR1, PITRM1, FLII, SAR1A,
PTEN, PDP2, EPN1, SRFBP1, LINC00485, FSIP2, ACAA1, MAB21L3, GAB1, EMC7
